Wiskott-Aldrich syndrome
Xenopus laevis, Alliance of Genome Resources disease annotations

A syndrome that is characterized by abnormal immune system function and a reduced ability to form blood clots resulting from a decrease in the number and size of blood cell fragments involved in clotting (microthrombocytopenia).

Identifier: DOID:9169
Synonyms: Aldrich syndrome; eczema-thrombocytopenia-immunodeficiency syndrome; eczema-thrombocytopenia-immunodeficiency syndromes; IMD2; immunodeficiency 2; WAS
Parent terms: is a X-linked recessive disease; is a hemorrhagic disease; is a lymphopenia; is a Inherited Blood Coagulation Disease
Evidence codes: IEA electronic annotation

Associated genes (4):
- was.S (WASP actin nucleation promoting factor S homeolog): implicated via orthology, IEA based on WAS (Hsa)
- wipf1.S (WAS/WASL interacting protein family member 1 S homeolog): implicated via orthology, IEA based on WIPF1 (Hsa)
- was.L (WASP actin nucleation promoting factor L homeolog): implicated via orthology, IEA based on WAS (Hsa)
- wipf1.L (WAS/WASL interacting protein family member 1 L homeolog): implicated via orthology, IEA based on WIPF1 (Hsa)
